# mature B cell differentiation

Organism: Mus musculus
Source: Gene Ontology annotations
Aspect: biological process
Evidence codes: IMP mutant phenotype

The process in which transitional stage B cells acquire the specialized features of mature B cells in the spleen.

Genes annotated directly (1):
- Pou2f2 (POU domain, class 2, transcription factor 2): acts upstream of or within, IMP (occurs in spleen; results in acquisition of features of mature B cell) PMID:8096198

Further genes annotated to more specific terms (41):
6030468B19Rik Ada Adam10 Bcl3 Cd19 Cdh17 Cmtm7 Dll1 Dock10 Dock11 Dpp4 Enpp1 Gpr183 Il21 Il6 Irf8 Itfg2 Itm2a Jmjd1c Lfng Lgals1 Lgals8 Malt1 Mfng Muc19
Nfatc1 Nfkbiz Nkx2-3 Notch2 Phf14 Plcg2 Plcl2 Pou2af1 Ptk2b Rag2 Slamf8 Spi1 St3gal1 Stat3 Taok3 Tnfaip3

Identifier: GO:0002335
Synonyms: mature B lymphocyte differentiation; mature B-cell differentiation; mature B-lymphocyte differentiation
Parent terms: is a B cell differentiation
Child terms with annotated genes: B-1 B cell differentiation (7); mature B cell differentiation involved in immune response (35)
